Phenotype: bipolar budding pattern: decreased (butan-1-ol)
Species: Saccharomyces cerevisiae S288C
Database: Saccharomyces Genome Database phenotype annotations
Parent terms: is a bipolar budding pattern: decreased

Genes whose perturbation gives this phenotype (1):
- BUD8 (Bud8p): unspecified, classical genetics, alcohol-induced switch to a bipolar budding is defective PMID:10637301
